# DNA metabolic process (GO:0006259)

Organism: Homo sapiens
Source: miEAA, GO Annotations indirect mature

microRNAs (286):
hsa-let-7a-2-3p, hsa-let-7g-3p, hsa-miR-1-3p, hsa-miR-100-5p, hsa-miR-101-3p, hsa-miR-106a-5p, hsa-miR-106b-5p, hsa-miR-1184, hsa-miR-1203, hsa-miR-1236-3p, hsa-miR-124-3p, hsa-miR-1245b-3p, hsa-miR-1250-3p, hsa-miR-1250-5p, hsa-miR-1252-5p, hsa-miR-1260b, hsa-miR-127-5p, hsa-miR-128-3p, hsa-miR-1281, hsa-miR-1295b-3p, hsa-miR-1297, hsa-miR-1304-3p, hsa-miR-130a-3p, hsa-miR-130a-5p, hsa-miR-130b-3p,
hsa-miR-139-5p, hsa-miR-144-3p, hsa-miR-1468-3p, hsa-miR-149-5p, hsa-miR-150-5p, hsa-miR-153-5p, hsa-miR-155-5p, hsa-miR-16-5p, hsa-miR-17-3p, hsa-miR-17-5p, hsa-miR-181a-5p, hsa-miR-181b-5p, hsa-miR-181c-5p, hsa-miR-181d-5p, hsa-miR-186-3p, hsa-miR-186-5p, hsa-miR-187-5p, hsa-miR-18a-3p, hsa-miR-1913, hsa-miR-192-5p, hsa-miR-193b-3p, hsa-miR-193b-5p, hsa-miR-197-3p, hsa-miR-1976, hsa-miR-19a-3p,
hsa-miR-19b-3p, hsa-miR-203a-3p, hsa-miR-205-5p, hsa-miR-2054, hsa-miR-20a-5p, hsa-miR-20b-5p, hsa-miR-2116-5p, hsa-miR-215-5p, hsa-miR-216a-3p, hsa-miR-216b-5p, hsa-miR-22-5p, hsa-miR-221-3p, hsa-miR-222-3p, hsa-miR-224-5p, hsa-miR-23a-3p, hsa-miR-23b-3p, hsa-miR-23c, hsa-miR-24-3p, hsa-miR-26a-5p, hsa-miR-26b-5p, hsa-miR-27a-3p, hsa-miR-27b-3p, hsa-miR-296-3p, hsa-miR-297, hsa-miR-29a-3p,
hsa-miR-29c-3p, hsa-miR-301a-3p, hsa-miR-301b-3p, hsa-miR-302a-3p, hsa-miR-302b-3p, hsa-miR-302c-3p, hsa-miR-302c-5p, hsa-miR-302d-3p, hsa-miR-302e, hsa-miR-3065-5p, hsa-miR-30a-3p, hsa-miR-30a-5p, hsa-miR-30d-3p, hsa-miR-30e-3p, hsa-miR-31-3p, hsa-miR-3120-3p, hsa-miR-3123, hsa-miR-3125, hsa-miR-3148, hsa-miR-3155a, hsa-miR-3155b, hsa-miR-3170, hsa-miR-3173-3p, hsa-miR-3185, hsa-miR-3187-3p,
hsa-miR-3190-3p, hsa-miR-3201, hsa-miR-320a-3p, hsa-miR-320b, hsa-miR-324-3p, hsa-miR-324-5p, hsa-miR-326, hsa-miR-329-3p, hsa-miR-329-5p, hsa-miR-335-5p, hsa-miR-339-5p, hsa-miR-342-3p, hsa-miR-34a-5p, hsa-miR-3613-3p, hsa-miR-3617-3p, hsa-miR-3617-5p, hsa-miR-362-3p, hsa-miR-3622a-5p, hsa-miR-3658, hsa-miR-3664-5p, hsa-miR-3666, hsa-miR-3667-3p, hsa-miR-3675-5p, hsa-miR-3681-3p, hsa-miR-372-3p,
hsa-miR-373-3p, hsa-miR-3916, hsa-miR-3924, hsa-miR-3925-5p, hsa-miR-3928-3p, hsa-miR-3928-5p, hsa-miR-411-5p, hsa-miR-421, hsa-miR-422a, hsa-miR-4257, hsa-miR-4262, hsa-miR-4276, hsa-miR-4279, hsa-miR-4282, hsa-miR-4295, hsa-miR-4302, hsa-miR-4310, hsa-miR-4311, hsa-miR-4423-3p, hsa-miR-4435, hsa-miR-4443, hsa-miR-4464, hsa-miR-4465, hsa-miR-4476, hsa-miR-4485-5p,
hsa-miR-4491, hsa-miR-451b, hsa-miR-4533, hsa-miR-454-3p, hsa-miR-4641, hsa-miR-4657, hsa-miR-4671-5p, hsa-miR-4691-5p, hsa-miR-4696, hsa-miR-4701-5p, hsa-miR-4704-3p, hsa-miR-4709-3p, hsa-miR-4716-5p, hsa-miR-4717-3p, hsa-miR-4722-3p, hsa-miR-4725-5p, hsa-miR-4740-3p, hsa-miR-4748, hsa-miR-4755-3p, hsa-miR-4760-3p, hsa-miR-4762-5p, hsa-miR-4778-3p, hsa-miR-4781-3p, hsa-miR-4791, hsa-miR-483-3p,
hsa-miR-484, hsa-miR-485-3p, hsa-miR-495-3p, hsa-miR-497-3p, hsa-miR-498-5p, hsa-miR-5001-3p, hsa-miR-5003-3p, hsa-miR-5004-5p, hsa-miR-500a-3p, hsa-miR-500b-3p, hsa-miR-505-3p, hsa-miR-506-5p, hsa-miR-5089-5p, hsa-miR-513c-5p, hsa-miR-514b-5p, hsa-miR-5197-3p, hsa-miR-519a-3p, hsa-miR-519b-3p, hsa-miR-519c-3p, hsa-miR-519d-3p, hsa-miR-520a-3p, hsa-miR-520b-3p, hsa-miR-520c-3p, hsa-miR-520d-3p, hsa-miR-520e-3p,
hsa-miR-526b-3p, hsa-miR-539-3p, hsa-miR-548aj-5p, hsa-miR-548aw, hsa-miR-548az-5p, hsa-miR-548f-5p, hsa-miR-548g-5p, hsa-miR-548s, hsa-miR-548t-5p, hsa-miR-548v, hsa-miR-548x-5p, hsa-miR-549a-3p, hsa-miR-552-5p, hsa-miR-5582-5p, hsa-miR-5584-3p, hsa-miR-567, hsa-miR-5683, hsa-miR-5688, hsa-miR-5696, hsa-miR-5697, hsa-miR-577, hsa-miR-579-3p, hsa-miR-582-5p, hsa-miR-588, hsa-miR-592,
hsa-miR-597-5p, hsa-miR-6077, hsa-miR-6124, hsa-miR-615-3p, hsa-miR-619-5p, hsa-miR-641, hsa-miR-6506-5p, hsa-miR-6515-5p, hsa-miR-664a-3p, hsa-miR-664b-3p, hsa-miR-6715a-3p, hsa-miR-6715b-3p, hsa-miR-6727-3p, hsa-miR-6733-3p, hsa-miR-6734-3p, hsa-miR-6736-3p, hsa-miR-6747-3p, hsa-miR-6749-3p, hsa-miR-676-5p, hsa-miR-6778-3p, hsa-miR-6780a-3p, hsa-miR-6787-3p, hsa-miR-6791-3p, hsa-miR-6792-3p, hsa-miR-6794-3p,
hsa-miR-6801-3p, hsa-miR-6806-3p, hsa-miR-6810-3p, hsa-miR-6812-3p, hsa-miR-6819-3p, hsa-miR-6829-3p, hsa-miR-6832-5p, hsa-miR-6833-5p, hsa-miR-6836-3p, hsa-miR-6847-5p, hsa-miR-6855-5p, hsa-miR-6859-5p, hsa-miR-6876-5p, hsa-miR-6877-3p, hsa-miR-6881-3p, hsa-miR-6890-3p, hsa-miR-6890-5p, hsa-miR-6891-5p, hsa-miR-6894-5p, hsa-miR-7-1-3p, hsa-miR-7-2-3p, hsa-miR-7111-3p, hsa-miR-7154-3p, hsa-miR-7156-3p, hsa-miR-7157-5p,
hsa-miR-7159-5p, hsa-miR-744-5p, hsa-miR-765, hsa-miR-766-5p, hsa-miR-7847-3p, hsa-miR-802, hsa-miR-877-3p, hsa-miR-92a-3p, hsa-miR-92b-3p, hsa-miR-93-5p, hsa-miR-944
